PD229726
Homo sapiens, Probes & Drugs

Targets (4):
- RORC (RAR related orphan receptor C): biochemical pActivity 5.65
- FFP: biochemical pActivity 4.85
- AMPC: biochemical pActivity 6.9
- MAPT (microtubule associated protein tau): biochemical pActivity 5.5
